KIAA1614 (Homo sapiens): relations recorded in curated interaction databases

KIAA1614 interacts with H2BC9 (IntAct/BioGRID) [PMID 30021884]; NGB (BioGRID) [PMID 31405213]; PTPRR (IntAct/BioGRID) [PMID 31980649].